# dendrite regeneration (GO:0031104)

Organism: Mus musculus
Source: miEAA, GO Annotations indirect mature

microRNAs (4):
- mmu-miR-124-3p
- mmu-miR-143-3p
- mmu-miR-23a-3p
- mmu-miR-23b-3p
